MP_ABSENT_COCHLEAR_MICROPHONICS
Mus musculus, MSigDB 2026.2.Mm, Mammalian Phenotype Ontology

absence or loss of the bioelectric potentials produced by the hair cells of the organ of Corti in response to sound

Exact source: MP:0004413

Members (9):
- Myo7a (myosin VIIA)
- Alg10 (ALG10 alpha-1,2-glucosyltransferase)
- Whrn (whirlin)
- Chd7 (chromodomain helicase DNA binding protein 7)
- Pou1f1 (POU domain, class 1, transcription factor 1)
- Slc26a5 (solute carrier family 26, member 5)
- Espn (espin)
- Cib2 (calcium and integrin binding family member 2)
- Ush1g (USH1 protein network component sans)
